Organism: Homo sapiens
Source: Harmonizome dataset SILAC Phosphoproteomics Signatures of Differentially Phosphorylated Proteins for Drugs
Set type: drug perturbation
Association: protein-drug associations by differential phosphorylation of protein following treatment of cells with drug
Measurement: protein phosphorylation by SILAC

Decreased phosphorylation (5):
- GCSAML (germinal center associated signaling and motility like)
- SLC9A1 (solute carrier family 9 member A1)
- CTDSPL2 (CTD small phosphatase like 2)
- SYK (spleen associated tyrosine kinase)
- PTPN6 (protein tyrosine phosphatase non-receptor type 6)

Set: 10uM_erlotinib vs ctrl_KG-1 (Human) [22115753]
Study: PMID:22115753
